Disease: Bruck syndrome
Species: Xenopus tropicalis
Database: Alliance of Genome Resources disease annotations
Description: A syndrome characterized by a combination of multiple joint contractures and osteogenesis imperfecta.
Identifier: DOID:0060231
Synonyms: osteogenesis imperfecta with congenital joint contractures
Parent terms: is a arthrogryposis multiplex congenita; is a osteogenesis imperfecta; is a syndrome
Evidence codes: IEA electronic annotation

Associated genes (1):
- plod2 (procollagen-lysine, 2-oxoglutarate 5-dioxygenase 2): implicated via orthology, IEA based on Plod2 (Mmu), plod2 (Dre)
